# vasculogenic impotence

Organism: Homo sapiens
Source: Rat Genome Database disease ontology annotations
Evidence codes: IEP expression pattern; ISO sequence orthology

An impotence that is characterized by an inability to achieve and maintain an erection due to defects in the arterial blood flow to the penis or a defect in venous occlusive function allowing blood drainage from the erectile tissue.

Genes annotated directly (4):
- PDE5A (phosphodiesterase 5A): ISO PMID:17287493
- TGFBR2 (transforming growth factor beta receptor 2): IEP PMID:14718046
- ANGPT2 (angiopoietin 2): ISO PMID:16750245
- APOD (apolipoprotein D): ISO PMID:11444882

Identifier: DOID:4762
Synonyms: arteriogenic impotence; Penile Venous Leakage; venogenic impotence
Parent terms: is a impotence
